Organism: Drosophila melanogaster
Source: TargetScan Fly 7.2
Method: predicted from conserved seed matches in 3' UTRs; 8mer sites are usually the strongest, then 7mer-m8 and 7mer-A1

Predicted targets whose best site is 7mer-a1 (47):
Sgt1, LysP, Ehbp1, vri, CG13607, CG12084, CG10680, pnt, CG32066, CG31088, cno, T48, CG44838, Gapvd1, dpr17, Art4, Sdic2, CG1578, sw, bon, CG12299, Tk, tou, CG5877, Elovl7,
CG34348, ovo, CG8630, pio, CG16798, ctp, Sdic3, Atf3, Ald2, CG32808, r-cup, Sox21b, CG7606, SCaMC, TyrR, vn, comm, CG15803, Dop1R2, Gbp2, bark, Rca1

Predicted targets whose best site is 7mer-m8 (85):
- Adgf-A (Adenosine deaminase-related growth factor A)
- alpha-Man-Ib (alpha-Mannosidase class I b)
- Antp (Antennapedia)
- Asph (Aspartyl beta-hydroxylase)
- Atg13 (Autophagy-related 13)
- babo (baboon)
- BaraA1 (Baramicin A1)
- BaraA2 (Baramicin A2)
- Bsg (Basigin)
- CD98hc (CD98 heavy chain)
- Cf2 (Chorion factor 2)
- CG12091 (uncharacterized protein)
- CG13675 (uncharacterized protein)
- CG13784 (uncharacterized protein)
- CG14717 (uncharacterized protein)
- CG15141 (uncharacterized protein)
- CG17754 (uncharacterized protein)
- CG2519 (uncharacterized protein)
- CG31016 (uncharacterized protein)
- CG31075 (uncharacterized protein)
- CG31626 (uncharacterized protein)
- CG31908 (uncharacterized protein)
- CG32264 (uncharacterized protein)
- CG32532 (uncharacterized protein)
- CG3308 (uncharacterized protein)
- CG33639 (uncharacterized protein)
- CG34213 (uncharacterized protein)
- CG3544 (uncharacterized protein)
- CG3841 (uncharacterized protein)
- CG4199 (uncharacterized protein)
- CG42326 (uncharacterized protein)
- CG42404 (uncharacterized protein)
- CG4287 (uncharacterized protein)
- CG46319 (uncharacterized protein)
- CG46385 (uncharacterized protein)
- CG5828 (uncharacterized protein)
- CG7044 (uncharacterized protein)
- CG7974 (uncharacterized protein)
- CG8320 (uncharacterized protein)
- CG8944 (uncharacterized protein)
- CG9849 (uncharacterized protein)
- CG9926 (uncharacterized protein)
- chinmo (Chronologically inappropriate morphogenesis)
- Clk (Clock)
- Cpr56F (Cuticular protein 56F)
- Crag (Calmodulin-binding protein related to a Rab3 GDP/GTP exchange protein)
- CycG (Cyclin G)
- didum (dilute class unconventional myosin)
- Dop1R1 (Dopamine 1-like receptor 1)
- Dsp1 (Dorsal switch protein 1)
- Dtg (Dpp target gene)
- dtn (detonator)
- eEF1gamma (eukaryotic translation elongation factor 1 gamma)
- fl(2)d (female lethal d)
- gem (gemini)
- Hers (Histone gene-specific Epigenetic Repressor in late S phase)
- IA-2 (IA-2 protein tyrosine phosphatase)
- Iswi (Imitation SWI)
- kek6 (kekkon 6)
- Klp10A (Kinesin-like protein at 10A)
- kmr (kramer)
- kon (kon-tiki)
- l(1)G0289 (lethal (1) G0289)
- MED19 (Mediator complex subunit 19)
- meso18E (meso18E)
- msk (moleskin)
- mthl5 (methuselah-like 5)
- nAChRalpha1 (nicotinic Acetylcholine Receptor alpha1)
- nerfin-1 (nervous fingers 1)
- NetB (Netrin-B)
- para (paralytic)
- Pi3K21B (Pi3K21B)
- Pp1-87B (Protein phosphatase 1 at 87B)
- puml (pummelig)
- Rab26 (Rab26)
- Rbfox1 (RNA-binding Fox protein 1)
- Rbp6 (RNA-binding protein 6)
- sls (sallimus)
- Snap24 (Synaptosomal-associated protein 24kDa)
- sNPF-R (short neuropeptide F receptor)
- SppL (Signal peptide peptidase-like)
- srp (serpent)
- Ufm1 (Ubiquitin-fold modifier 1)
- wech (wech)
- zyd (zydeco)

Predicted targets whose best site is 8mer (56):
Amy-d CG1273 Pgm1 dpr14 CG5756 Tnpo Isha l(3)neo38 exp CG4829 Tsp97E dmrt99B melt HSPBAP1 qkr54B na wake dati nmo CG12605 CG30389 rec amon CG42588 wrm1
Drl-2 CG2991 ACXD grh CG33116 gro CG32544 CG8202 CG15356 Aef1 Hip14 Kpc2 dachs dsx Kal1 Ubx NaCP60E CG14369 Ptx1 CG5888 CG43367 msps brat CG2608 CG14854
scf jeb hng3 mei-P26 C1GalTA Hk

microRNA family: miR-304-5p
